Relations of Homo sapiens NBPF10 in curated interaction databases, through Pathway Commons

NBPF10 interacts with NEK4 (IntAct/BioGRID) [PMID 25798074]; RNF17 (BioGRID) [PMID 32460013]; UBC (BioGRID) [PMID 23314748].